SPO13 (Spo13p)
Saccharomyces cerevisiae, TFLink, small- and large-scale evidence

Targets (13):
DCP2, ECM15, HXT17, MAN2, MDH2, MLS1, NUP60, OSH7, PCK1, RHO3, RPI1, TFC3, TRM13
